Disease: fried syndrome
Species: Homo sapiens
Database: GenCC gene-disease validity submissions
Identifier: MONDO:0019428

Genes (1):
- AP1S2 (adaptor related protein complex 1 subunit sigma 2): supportive (x-linked, Orphanet) PMID:17617514
